# Nicotine Dependence

Organism: Homo sapiens
Source: Enrichr library DisGeNET
Set type: genes associated with a disease
Resource: https://www.disgenet.org

Genes (123):
- ACE (angiotensin I converting enzyme)
- ADH1B (alcohol dehydrogenase 1B (class I), beta polypeptide)
- ADH1C (alcohol dehydrogenase 1C (class I), gamma polypeptide)
- ADH7 (alcohol dehydrogenase 7 (class IV), mu or sigma polypeptide)
- AHR (aryl hydrocarbon receptor)
- AKR1A1 (aldo-keto reductase family 1 member A1)
- ALDH2 (aldehyde dehydrogenase 2 family member)
- ANAPC1 (anaphase promoting complex subunit 1)
- ANKK1 (ankyrin repeat and kinase domain containing 1)
- APBB1 (amyloid beta precursor protein binding family B member 1)
- APP (amyloid beta precursor protein)
- ARHGEF7 (Rho guanine nucleotide exchange factor 7)
- ARRB1 (arrestin beta 1)
- ARRB2 (arrestin beta 2)
- ARSD (arylsulfatase D)
- ASCC1 (activating signal cointegrator 1 complex subunit 1)
- BDNF (brain derived neurotrophic factor)
- CACNA2D3 (calcium voltage-gated channel auxiliary subunit alpha2delta 3)
- CAD (carbamoyl-phosphate synthetase 2, aspartate transcarbamylase, and dihydroorotase)
- CAMK4 (calcium/calmodulin dependent protein kinase IV)
- CARTPT (CART prepropeptide)
- CCAR1 (cell division cycle and apoptosis regulator 1)
- CD40 (CD40 molecule)
- CHAT (choline O-acetyltransferase)
- CHRM1 (cholinergic receptor muscarinic 1)
- CHRM2 (cholinergic receptor muscarinic 2)
- CHRNA1 (cholinergic receptor nicotinic alpha 1 subunit)
- CHRNA10 (cholinergic receptor nicotinic alpha 10 subunit)
- CHRNA2 (cholinergic receptor nicotinic alpha 2 subunit)
- CHRNA3 (cholinergic receptor nicotinic alpha 3 subunit)
- CHRNA4 (cholinergic receptor nicotinic alpha 4 subunit)
- CHRNA5 (cholinergic receptor nicotinic alpha 5 subunit)
- CHRNA6 (cholinergic receptor nicotinic alpha 6 subunit)
- CHRNA7 (cholinergic receptor nicotinic alpha 7 subunit)
- CHRNA9 (cholinergic receptor nicotinic alpha 9 subunit)
- CHRNB1 (cholinergic receptor nicotinic beta 1 subunit)
- CHRNB2 (cholinergic receptor nicotinic beta 2 subunit)
- CHRNB3 (cholinergic receptor nicotinic beta 3 subunit)
- CHRNB4 (cholinergic receptor nicotinic beta 4 subunit)
- CHRND (cholinergic receptor nicotinic delta subunit)
- CHRNG (cholinergic receptor nicotinic gamma subunit)
- CNR1 (cannabinoid receptor 1)
- COMT (catechol-O-methyltransferase)
- COPD (Pulmonary disease, chronic obstructive, severe early-onset)
- CPD (carboxypeptidase D)
- CRH (corticotropin releasing hormone)
- CXCL8 (C-X-C motif chemokine ligand 8)
- CYP2A13 (cytochrome P450 family 2 subfamily A member 13)
- CYP2A6 (cytochrome P450 family 2 subfamily A member 6)
- CYP2B6 (cytochrome P450 family 2 subfamily B member 6)
- CYP2E1 (cytochrome P450 family 2 subfamily E member 1)
- DBH (dopamine beta-hydroxylase)
- DDC (dopa decarboxylase)
- DLG4 (discs large MAGUK scaffold protein 4)
- DNM1 (dynamin 1)
- DRD1 (dopamine receptor D1)
- DRD2 (dopamine receptor D2)
- DRD3 (dopamine receptor D3)
- DRD4 (dopamine receptor D4)
- DRD5 (dopamine receptor D5)
- EGLN2 (egl-9 family hypoxia inducible factor 2)
- ERBB4 (erb-b2 receptor tyrosine kinase 4)
- FMO1 (flavin containing dimethylaniline monoxygenase 1)
- FRMD4A (FERM domain containing 4A)
- FTCD (formimidoyltransferase cyclodeaminase)
- GABARAP (GABA type A receptor-associated protein)
- GABBR1 (gamma-aminobutyric acid type B receptor subunit 1)
- GABBR2 (gamma-aminobutyric acid type B receptor subunit 2)
- GABRA2 (gamma-aminobutyric acid type A receptor subunit alpha2)
- GABRA4 (gamma-aminobutyric acid type A receptor subunit alpha4)
- GABRE (gamma-aminobutyric acid type A receptor subunit epsilon)
- GAL (galanin and GMAP prepropeptide)
- GALR1 (galanin receptor 1)
- GRIN3A (glutamate ionotropic receptor NMDA type subunit 3A)
- HCRT (hypocretin neuropeptide precursor)
- HCRTR2 (hypocretin receptor 2)
- HINT1 (histidine triad nucleotide binding protein 1)
- HTR2A (5-hydroxytryptamine receptor 2A)
- HTR3A (5-hydroxytryptamine receptor 3A)
- HTR3B (5-hydroxytryptamine receptor 3B)
- HYKK (hydroxylysine kinase)
- IL6 (interleukin 6)
- KANK1 (KN motif and ankyrin repeat domains 1)
- LCP1 (lymphocyte cytosolic protein 1)
- LYSMD3 (LysM domain containing 3)
- MAOA (monoamine oxidase A)
- MEG3 (maternally expressed 3)
- MIR218-2 (microRNA 218-2)
- NCAM1 (neural cell adhesion molecule 1)
- NFKB1 (nuclear factor kappa B subunit 1)
- NR3C1 (nuclear receptor subfamily 3 group C member 1)
- NR4A3 (nuclear receptor subfamily 4 group A member 3)
- NRG3 (neuregulin 3)
- NRXN1 (neurexin 1)
- NRXN3 (neurexin 3)
- NTF3 (neurotrophin 3)
- NTRK2 (neurotrophic receptor tyrosine kinase 2)
- OPRM1 (opioid receptor mu 1)
- OR2AG1 (olfactory receptor family 2 subfamily AG member 1)
- PLEKHG1 (pleckstrin homology and RhoGEF domain containing G1)
- PON1 (paraoxonase 1)
- PPP1R1B (protein phosphatase 1 regulatory inhibitor subunit 1B)
- PTEN (phosphatase and tensin homolog)
- RAPGEF3 (Rap guanine nucleotide exchange factor 3)
- RAPGEF4 (Rap guanine nucleotide exchange factor 4)
- RHOA (ras homolog family member A)
- RPTOR (regulatory associated protein of MTOR complex 1)
- SAGE1 (sarcoma antigen 1)
- SHC3 (SHC adaptor protein 3)
- SLC18A2 (solute carrier family 18 member A2)
- SLC6A3 (solute carrier family 6 member 3)
- SLC6A4 (solute carrier family 6 member 4)
- SLCO3A1 (solute carrier organic anion transporter family member 3A1)
- TAS2R16 (taste 2 receptor member 16)
- TAS2R38 (taste 2 receptor member 38)
- TBPL1 (TATA-box binding protein like 1)
- TERT (telomerase reverse transcriptase)
- TH (tyrosine hydroxylase)
- THAS (thoracoabdominal syndrome)
- TPH1 (tryptophan hydroxylase 1)
- TTC12 (tetratricopeptide repeat domain 12)
- TYRP1 (tyrosinase related protein 1)
- ZCCHC14 (zinc finger CCHC-type containing 14)
